GO term: galactosylceramide sulfotransferase activity
Species: Xenopus tropicalis
Database: Gene Ontology annotations
Description: Catalysis of the reaction: 3'-phosphoadenosine 5'-phosphosulfate + a galactosylceramide = adenosine 3',5'-bisphosphate + a galactosylceramidesulfate.
Identifier: GO:0001733
Synonyms: cerebroside sulfotransferase activity; galactosylceramide sulphotransferase activity
Parent terms: is a galactose 3-O-sulfotransferase activity
Aspect: molecular function
Evidence codes: IBA biological aspect of ancestor; IEA electronic annotation

Genes annotated directly (1):
- gal3st1 (galactose-3-O-sulfotransferase 1): enables, IEA; IBA

Genes annotated directly: enables, IEA (8):
gal3st4.4, gal3st4.2, gal3st4, gal3st4.5, gal3st3, gal3st4.3, gal3st2, gal3st4.6
